Compound: methazolamide
Species: Homo sapiens
Database: Probes & Drugs

Targets (14):
- CA1 (carbonic anhydrase 1): inhibitor; biochemical pActivity 7.39
- CA12 (carbonic anhydrase 12): inhibitor; biochemical pActivity 8.47
- CA13 (carbonic anhydrase 13): biochemical pActivity 7.72
- CA14 (carbonic anhydrase 14): inhibitor; biochemical pActivity 7.57
- CA15: biochemical pActivity 7.19
- CA2 (carbonic anhydrase 2): biochemical pActivity 7.85
- CA4 (carbonic anhydrase 4): inhibitor; biochemical pActivity 7.62
- CA5A (carbonic anhydrase 5A): biochemical pActivity 7.19
- CA5B (carbonic anhydrase 5B): biochemical pActivity 7.21
- CA6 (carbonic anhydrase 6): biochemical pActivity 8.0
- CA7 (carbonic anhydrase 7): inhibitor; biochemical pActivity 8.68
- CA9 (carbonic anhydrase 9): biochemical pActivity 7.57
- MTCA1: biochemical pActivity 6.11
- NCE103: biochemical pActivity 6.32
